# abnormal stomach pH

Organism: Mus musculus
Source: Mouse Genome Informatics, Mammalian Phenotype annotations of single-gene genotypes

anomaly in the function of the secretory and buffer systems of the stomach that control the relative acidity or alkalinity, as measured by the concentration of the hydrogen ion

Genes whose perturbation gives this phenotype (3):
- Hrh2 (histamine receptor H2): Hrh2<tm1Wtn>/Hrh2<tm1Wtn> PMID:10862789
- Ptgs1 (prostaglandin-endoperoxide synthase 1): Ptgs1<tm1Unc>/Ptgs1<tm1Unc> PMID:15542509
- Ptgs2 (prostaglandin-endoperoxide synthase 2): Ptgs2<tm1Jed>/Ptgs2<tm1Jed> PMID:15542509

Further genes annotated to more specific terms (14):
Slc26a9, Nkx6-3, Trim50, Rogdi, Snx10, Mcoln1, Gast, Atp4a, Clic5, Atp4b, Kcnq1, Il6st, Kcne2, Cckbr

Identifier: MP:0008004
Synonyms: abnormal gastric pH
Parent terms: is a abnormal digestive system physiology
Child terms with annotated genes: increased stomach pH (15)
